Organism: Saccharomyces cerevisiae S288C
Source: Saccharomyces Genome Database phenotype annotations

Genes whose perturbation gives this phenotype (2):
- ADR1 (DNA-binding transcription factor ADR1): unspecified, classical genetics, lag, 24.72% increase in CAT activity relative to wt during lag phase in cells under furfural stress PMID:38239732; unspecified, classical genetics, lag, 84.5% increase in SOD activity relative to wt during lag phase in cells under furfural stress PMID:38239732
- RDS1 (Rds1p): overexpression, classical genetics, increased NADH- and NAD(P)H reductase activity in the furfural treated null mutant relative to wt PMID:37544800

Phenotype: protein activity: increased (furfural)
Parent terms: is a protein activity: increased
